Organism: Homo sapiens
Source: Enrichr library Virus-Host PPI P-HIPSTer 2020
Set type: human proteins that interact, or are predicted to interact, with a virus or viral protein
Resource: http://phipster.org/

Genes (9):
- AHCY (adenosylhomocysteinase)
- GLRX (glutaredoxin)
- GRB2 (growth factor receptor bound protein 2)
- SRC (SRC proto-oncogene, non-receptor tyrosine kinase)
- STAT1 (signal transducer and activator of transcription 1)
- STAT3 (signal transducer and activator of transcription 3)
- SUMO2 (small ubiquitin like modifier 2)
- VARS1 (valyl-tRNA synthetase 1)
- VCP (valosin containing protein)

Gene list: Cowpox virus CPXV079 protein (gene: CPXV079 CDS)
